Organism: Homo sapiens
Source: miEAA, KEGG mature

microRNAs (1212):
hsa-miR-9-5p, hsa-miR-152-3p, hsa-miR-2392, hsa-miR-302c-3p, hsa-miR-4531, hsa-miR-6127, hsa-miR-1305, hsa-miR-4710, hsa-miR-671-5p, hsa-miR-1293, hsa-miR-3143, hsa-miR-6746-5p, hsa-miR-8083, hsa-miR-125b-5p, hsa-miR-20b-3p, hsa-miR-4758-3p, hsa-miR-570-3p, hsa-miR-7843-3p, hsa-miR-30b-5p, hsa-miR-5009-3p, hsa-miR-1253, hsa-miR-4724-3p, hsa-miR-32-3p, hsa-miR-4722-5p, hsa-miR-3147,
hsa-miR-3162-3p, hsa-miR-3916, hsa-miR-3652, hsa-miR-3960, hsa-miR-6847-5p, hsa-miR-503-5p, hsa-miR-340-5p, hsa-miR-142-3p, hsa-miR-4716-3p, hsa-miR-6508-3p, hsa-miR-323a-5p, hsa-miR-5693, hsa-miR-1255a, hsa-miR-4658, hsa-miR-4295, hsa-miR-4527, hsa-miR-6768-3p, hsa-miR-380-5p, hsa-miR-5699-5p, hsa-miR-301b-3p, hsa-miR-4680-5p, hsa-miR-638, hsa-miR-6832-3p, hsa-miR-3925-5p, hsa-miR-92a-1-5p,
hsa-miR-30e-3p, hsa-miR-2467-3p, hsa-miR-1298-5p, hsa-miR-3190-3p, hsa-miR-143-5p, hsa-miR-3929, hsa-miR-1260b, hsa-miR-5681a, hsa-miR-224-5p, hsa-miR-4717-3p, hsa-miR-338-3p, hsa-miR-544a, hsa-miR-4699-3p, hsa-miR-9500, hsa-miR-3165, hsa-miR-1323, hsa-miR-196b-3p, hsa-miR-93-5p, hsa-miR-6516-5p, hsa-miR-486-3p, hsa-miR-4677-3p, hsa-miR-195-3p, hsa-miR-3180-5p, hsa-miR-4682, hsa-miR-3674,
hsa-miR-548e-3p, hsa-miR-324-3p, hsa-miR-6825-5p, hsa-miR-133b, hsa-miR-520g-3p, hsa-miR-130a-3p, hsa-miR-520c-5p, hsa-miR-487b-3p, hsa-miR-548j-3p, hsa-miR-3135a, hsa-miR-645, hsa-miR-3617-5p, hsa-miR-4294, hsa-miR-373-3p, hsa-miR-4435, hsa-miR-494-3p, hsa-miR-372-3p, hsa-miR-5010-3p, hsa-miR-3692-3p, hsa-miR-206, hsa-miR-6842-5p, hsa-miR-885-5p, hsa-miR-370-3p, hsa-miR-122b-5p, hsa-miR-664b-3p,
hsa-miR-7856-5p, hsa-miR-6511a-5p, hsa-miR-519a-3p, hsa-miR-2278, hsa-miR-145-3p, hsa-miR-4467, hsa-miR-6873-5p, hsa-miR-335-3p, hsa-miR-5093, hsa-miR-3936, hsa-miR-892c-5p, hsa-miR-515-3p, hsa-miR-30a-3p, hsa-miR-6085, hsa-miR-4434, hsa-miR-6827-5p, hsa-miR-513c-5p, hsa-miR-4261, hsa-miR-624-3p, hsa-miR-574-5p, hsa-miR-506-3p, hsa-miR-6749-5p, hsa-miR-1976, hsa-miR-3940-3p, hsa-miR-5193,
hsa-miR-6747-5p, hsa-miR-4291, hsa-miR-543, hsa-miR-574-3p, hsa-miR-448, hsa-miR-1304-5p, hsa-miR-139-5p, hsa-miR-3144-3p, hsa-miR-548y, hsa-miR-642a-5p, hsa-miR-193b-5p, hsa-miR-4732-5p, hsa-miR-4666a-5p, hsa-miR-6885-5p, hsa-miR-106b-5p, hsa-miR-4450, hsa-miR-548d-5p, hsa-miR-938, hsa-miR-5582-3p, hsa-miR-548k, hsa-miR-1272, hsa-miR-2117, hsa-miR-4795-5p, hsa-miR-34a-3p, hsa-miR-4719,
hsa-miR-148a-3p, hsa-miR-302e, hsa-miR-27b-3p, hsa-miR-875-3p, hsa-miR-5591-5p, hsa-miR-483-5p, hsa-miR-4650-3p, hsa-miR-3714, hsa-miR-6864-3p, hsa-miR-26a-1-3p, hsa-miR-548aq-5p, hsa-miR-185-3p, hsa-miR-1909-3p, hsa-miR-4252, hsa-miR-4666b, hsa-miR-30c-2-3p, hsa-miR-135b-5p, hsa-miR-6795-5p, hsa-miR-6791-3p, hsa-miR-3133, hsa-miR-6817-5p, hsa-miR-1268a, hsa-miR-6737-5p, hsa-miR-1252-5p, hsa-miR-1321,
hsa-miR-877-3p, hsa-miR-1296-3p, hsa-miR-548ae-3p, hsa-miR-5581-5p, hsa-miR-412-3p, hsa-miR-155-5p, hsa-miR-19b-3p, hsa-miR-576-5p, hsa-miR-708-5p, hsa-miR-548s, hsa-miR-126-3p, hsa-miR-3907, hsa-miR-1-3p, hsa-miR-619-3p, hsa-miR-4784, hsa-miR-633, hsa-miR-4694-3p, hsa-miR-3649, hsa-miR-223-5p, hsa-miR-8066, hsa-miR-4691-3p, hsa-miR-302a-3p, hsa-miR-4697-5p, hsa-miR-513b-3p, hsa-miR-6715b-3p,
hsa-miR-7111-3p, hsa-miR-7162-3p, hsa-miR-3650, hsa-miR-4769-3p, hsa-miR-522-5p, hsa-miR-607, hsa-miR-4770, hsa-miR-3609, hsa-miR-6849-3p, hsa-miR-4804-3p, hsa-miR-3689a-3p, hsa-miR-4697-3p, hsa-miR-593-5p, hsa-miR-518f-5p, hsa-miR-4329, hsa-miR-3173-3p, hsa-miR-4781-3p, hsa-miR-6090, hsa-miR-623, hsa-miR-3689d, hsa-miR-3616-3p, hsa-miR-4763-3p, hsa-miR-3125, hsa-miR-485-5p, hsa-miR-4271,
hsa-miR-4478, hsa-miR-3148, hsa-miR-7107-3p, hsa-miR-3132, hsa-miR-6747-3p, hsa-miR-490-3p, hsa-miR-218-5p, hsa-miR-3190-5p, hsa-miR-580-5p, hsa-miR-6787-5p, hsa-miR-6824-3p, hsa-miR-323b-3p, hsa-miR-4421, hsa-miR-519b-3p, hsa-miR-4296, hsa-miR-7704, hsa-miR-516b-5p, hsa-miR-7112-3p, hsa-miR-4778-5p, hsa-miR-6716-5p, hsa-miR-148a-5p, hsa-miR-5008-5p, hsa-miR-889-3p, hsa-miR-34b-5p, hsa-miR-8077,
hsa-miR-7150, hsa-miR-425-5p, hsa-miR-200c-3p, hsa-miR-18a-5p, hsa-miR-4673, hsa-miR-873-3p, hsa-miR-4692, hsa-miR-320b, hsa-miR-363-5p, hsa-miR-4728-5p, hsa-miR-191-5p, hsa-miR-130a-5p, hsa-let-7a-3p, hsa-miR-30c-5p, hsa-miR-548h-5p, hsa-miR-1271-5p, hsa-miR-6506-5p, hsa-miR-363-3p, hsa-miR-96-5p, hsa-miR-519e-3p, hsa-miR-6089, hsa-miR-6738-5p, hsa-miR-6786-3p, hsa-miR-7109-5p, hsa-miR-6732-5p,
hsa-miR-5702, hsa-miR-1234-3p, hsa-miR-708-3p, hsa-miR-4524b-3p, hsa-miR-19a-3p, hsa-miR-3941, hsa-miR-5196-3p, hsa-miR-4278, hsa-miR-6860, hsa-miR-766-3p, hsa-miR-181c-5p, hsa-miR-939-5p, hsa-miR-6807-3p, hsa-miR-3202, hsa-miR-150-5p, hsa-miR-3688-5p, hsa-miR-371a-5p, hsa-miR-6512-3p, hsa-miR-4516, hsa-miR-330-5p, hsa-miR-296-3p, hsa-miR-6503-5p, hsa-miR-365b-5p, hsa-miR-6880-5p, hsa-miR-5589-5p,
hsa-miR-1197, hsa-miR-5190, hsa-miR-519c-5p, hsa-miR-29b-3p, hsa-miR-449b-3p, hsa-miR-641, hsa-miR-7845-5p, hsa-miR-582-5p, hsa-miR-518e-5p, hsa-miR-92a-2-5p, hsa-miR-663a, hsa-miR-223-3p, hsa-miR-6756-3p, hsa-miR-4507, hsa-miR-141-3p, hsa-miR-4255, hsa-miR-1470, hsa-miR-18a-3p, hsa-miR-4689, hsa-miR-6799-5p, hsa-miR-3692-5p, hsa-miR-514a-5p, hsa-miR-6754-3p, hsa-miR-3119, hsa-miR-526a-5p,
hsa-miR-548aq-3p, hsa-miR-612, hsa-miR-875-5p, hsa-miR-214-5p, hsa-miR-6734-3p, hsa-miR-3157-3p, hsa-miR-4720-3p, hsa-miR-658, hsa-miR-4793-3p, hsa-miR-6507-5p, hsa-miR-6883-5p, hsa-miR-3117-3p, hsa-miR-6858-5p, hsa-miR-1285-3p, hsa-miR-3927-3p, hsa-miR-211-5p, hsa-miR-193b-3p, hsa-miR-7156-5p, hsa-miR-6771-5p, hsa-miR-7114-5p, hsa-miR-3665, hsa-miR-6124, hsa-miR-7159-5p, hsa-miR-4725-3p, hsa-miR-18b-3p,
hsa-miR-208a-3p, hsa-miR-3160-5p, hsa-miR-6088, hsa-miR-6777-3p, hsa-miR-5087, hsa-miR-6797-5p, hsa-miR-124-5p, hsa-miR-1299, hsa-miR-485-3p, hsa-miR-4314, hsa-miR-520h, hsa-miR-21-3p, hsa-miR-653-3p, hsa-miR-6769b-3p, hsa-miR-1275, hsa-miR-4286, hsa-miR-5685, hsa-miR-4254, hsa-miR-599, hsa-miR-891a-3p, hsa-miR-1972, hsa-miR-8085, hsa-miR-4657, hsa-miR-4765, hsa-miR-6773-3p,
hsa-let-7b-5p, hsa-miR-4430, hsa-miR-561-3p, hsa-miR-6778-5p, hsa-miR-526b-3p, hsa-miR-2276-3p, hsa-miR-4695-5p, hsa-miR-4646-5p, hsa-miR-567, hsa-miR-98-3p, hsa-miR-664a-3p, hsa-miR-92a-3p, hsa-miR-134-5p, hsa-miR-2110, hsa-miR-4264, hsa-miR-3175, hsa-miR-125b-1-3p, hsa-miR-155-3p, hsa-miR-6779-5p, hsa-miR-668-3p, hsa-miR-197-3p, hsa-miR-100-3p, hsa-miR-518c-5p, hsa-miR-3157-5p, hsa-miR-4717-5p,
hsa-miR-34c-3p, hsa-miR-1227-3p, hsa-miR-451b, hsa-miR-1233-5p, hsa-miR-221-3p, hsa-miR-2355-5p, hsa-miR-4723-3p, hsa-miR-3927-5p, hsa-miR-4289, hsa-miR-6083, hsa-miR-4328, hsa-miR-548b-5p, hsa-miR-1915-5p, hsa-miR-4779, hsa-miR-585-3p, hsa-miR-6843-3p, hsa-miR-4292, hsa-miR-487a-3p, hsa-miR-5703, hsa-miR-3663-3p, hsa-miR-3668, hsa-miR-132-3p, hsa-miR-8054, hsa-miR-1257, hsa-miR-4524a-5p,
hsa-miR-222-3p, hsa-miR-371a-3p, hsa-miR-133a-3p, hsa-miR-4451, hsa-miR-541-3p, hsa-miR-6887-3p, hsa-miR-198, hsa-miR-3170, hsa-miR-548i, hsa-miR-4649-3p, hsa-miR-1827, hsa-miR-4721, hsa-miR-654-5p, hsa-let-7d-5p, hsa-miR-146b-5p, hsa-miR-8069, hsa-miR-25-3p, hsa-miR-299-3p, hsa-miR-20a-5p, hsa-miR-342-3p, hsa-miR-423-3p, hsa-miR-548am-5p, hsa-miR-181a-5p, hsa-miR-335-5p, hsa-miR-6829-3p,
hsa-miR-429, hsa-miR-451a, hsa-miR-182-5p, hsa-miR-3940-5p, hsa-miR-383-5p, hsa-miR-6879-5p, hsa-miR-1185-1-3p, hsa-miR-4515, hsa-miR-520b-3p, hsa-miR-4506, hsa-miR-6790-5p, hsa-miR-450a-2-3p, hsa-miR-3180-3p, hsa-miR-525-5p, hsa-miR-300, hsa-miR-7110-3p, hsa-miR-5692a, hsa-miR-578, hsa-miR-7107-5p, hsa-miR-6801-5p, hsa-miR-6081, hsa-miR-4324, hsa-miR-4265, hsa-miR-6126, hsa-miR-6079,
hsa-miR-4789-3p, hsa-miR-4651, hsa-miR-2115-5p, hsa-miR-200c-5p, hsa-miR-6765-3p, hsa-miR-1908-3p, hsa-miR-4504, hsa-miR-4666a-3p, hsa-miR-4768-3p, hsa-miR-2277-3p, hsa-miR-1199-3p, hsa-miR-6792-3p, hsa-miR-6813-5p, hsa-let-7i-5p, hsa-miR-548aj-3p, hsa-miR-5699-3p, hsa-miR-4773, hsa-miR-6865-5p, hsa-miR-4308, hsa-miR-3666, hsa-miR-3199, hsa-miR-920, hsa-miR-548bb-5p, hsa-miR-6861-5p, hsa-miR-4433a-3p,
hsa-miR-125a-3p, hsa-miR-4487, hsa-miR-6796-5p, hsa-miR-1295b-5p, hsa-miR-4486, hsa-miR-3191-5p, hsa-miR-4428, hsa-miR-4464, hsa-miR-33a-3p, hsa-miR-4268, hsa-miR-6803-3p, hsa-miR-184, hsa-miR-1-5p, hsa-miR-3145-5p, hsa-miR-7854-3p, hsa-miR-4645-5p, hsa-miR-512-5p, hsa-miR-488-5p, hsa-miR-7843-5p, hsa-miR-328-5p, hsa-miR-6510-5p, hsa-miR-7849-3p, hsa-miR-3139, hsa-miR-4633-3p, hsa-miR-6785-5p,
hsa-miR-491-3p, hsa-miR-4322, hsa-miR-520e-3p, hsa-miR-492, hsa-miR-6727-3p, hsa-miR-203a-5p, hsa-miR-1207-5p, hsa-miR-92b-3p, hsa-miR-7706, hsa-miR-23c, hsa-miR-21-5p, hsa-miR-4468, hsa-miR-5587-5p, hsa-miR-4715-5p, hsa-miR-8071, hsa-miR-4999-5p, hsa-miR-6867-3p, hsa-miR-361-3p, hsa-miR-7973, hsa-miR-23b-3p, hsa-miR-331-3p, hsa-miR-3613-3p, hsa-miR-576-3p, hsa-let-7c-5p, hsa-miR-4644,
hsa-miR-520a-3p, hsa-miR-8063, hsa-miR-651-3p, hsa-miR-5690, hsa-miR-151a-5p, hsa-miR-6766-5p, hsa-miR-377-3p, hsa-miR-4709-3p, hsa-miR-6721-5p, hsa-miR-374a-5p, hsa-miR-589-3p, hsa-miR-19b-2-5p, hsa-miR-6839-5p, hsa-miR-6726-5p, hsa-miR-5189-5p, hsa-miR-208b-3p, hsa-miR-1537-5p, hsa-miR-4761-3p, hsa-miR-1307-3p, hsa-miR-365b-3p, hsa-miR-584-5p, hsa-miR-8073, hsa-miR-124-3p, hsa-miR-195-5p, hsa-miR-346,
hsa-miR-3160-3p, hsa-miR-5571-5p, hsa-miR-6740-5p, hsa-miR-299-5p, hsa-miR-940, hsa-miR-31-5p, hsa-miR-4510, hsa-miR-4469, hsa-miR-202-3p, hsa-miR-4735-3p, hsa-miR-8485, hsa-miR-675-5p, hsa-miR-765, hsa-miR-4652-3p, hsa-miR-3179, hsa-miR-129-2-3p, hsa-miR-3689b-3p, hsa-miR-4747-5p, hsa-miR-657, hsa-miR-548am-3p, hsa-miR-5692c, hsa-miR-7106-5p, hsa-miR-889-5p, hsa-miR-6758-3p, hsa-miR-6859-3p,
hsa-miR-8072, hsa-miR-384, hsa-miR-4774-5p, hsa-miR-4533, hsa-miR-6760-5p, hsa-miR-4480, hsa-miR-3150a-3p, hsa-miR-212-3p, hsa-miR-3187-5p, hsa-miR-3937, hsa-miR-4310, hsa-miR-1294, hsa-miR-196a-5p, hsa-miR-33b-5p, hsa-miR-6770-3p, hsa-miR-548o-5p, hsa-miR-4698, hsa-miR-16-5p, hsa-miR-1276, hsa-miR-6074, hsa-miR-563, hsa-miR-6804-3p, hsa-miR-7110-5p, hsa-miR-4497, hsa-miR-6500-3p,
hsa-miR-6812-5p, hsa-miR-6828-5p, hsa-miR-505-3p, hsa-miR-5194, hsa-miR-320e, hsa-miR-135b-3p, hsa-miR-4695-3p, hsa-miR-942-5p, hsa-miR-466, hsa-miR-6798-5p, hsa-miR-550a-3p, hsa-miR-5587-3p, hsa-miR-4746-3p, hsa-miR-572, hsa-miR-654-3p, hsa-miR-204-5p, hsa-miR-8074, hsa-miR-1237-5p, hsa-miR-6846-3p, hsa-miR-3180, hsa-miR-199b-5p, hsa-miR-6780b-5p, hsa-miR-6129, hsa-miR-326, hsa-miR-25-5p,
hsa-miR-421, hsa-miR-147a, hsa-miR-548ab, hsa-miR-4635, hsa-miR-4311, hsa-miR-378a-3p, hsa-miR-1180-5p, hsa-miR-4650-5p, hsa-miR-20b-5p, hsa-miR-758-5p, hsa-miR-509-3-5p, hsa-miR-4316, hsa-miR-4306, hsa-miR-581, hsa-miR-4301, hsa-miR-183-3p, hsa-miR-6841-5p, hsa-miR-6794-5p, hsa-miR-2681-5p, hsa-miR-619-5p, hsa-miR-3169, hsa-miR-4734, hsa-miR-371b-3p, hsa-miR-558, hsa-miR-24-3p,
hsa-miR-6752-3p, hsa-miR-3658, hsa-miR-7157-5p, hsa-miR-887-5p, hsa-miR-4488, hsa-miR-367-3p, hsa-miR-520c-3p, hsa-miR-329-3p, hsa-miR-4257, hsa-miR-4786-3p, hsa-miR-7702, hsa-miR-6855-5p, hsa-miR-378a-5p, hsa-miR-548m, hsa-miR-194-3p, hsa-miR-203a-3p, hsa-miR-1248, hsa-miR-6758-5p, hsa-miR-1911-3p, hsa-miR-583, hsa-miR-499a-3p, hsa-miR-4796-3p, hsa-miR-513a-3p, hsa-miR-6889-3p, hsa-miR-1247-3p,
hsa-miR-15b-5p, hsa-miR-3685, hsa-miR-1255b-5p, hsa-miR-6887-5p, hsa-miR-93-3p, hsa-miR-6833-5p, hsa-miR-221-5p, hsa-miR-514b-5p, hsa-miR-6722-3p, hsa-miR-6886-3p, hsa-miR-3648, hsa-miR-642a-3p, hsa-miR-6882-3p, hsa-miR-6867-5p, hsa-miR-7151-3p, hsa-miR-518c-3p, hsa-miR-3663-5p, hsa-miR-3616-5p, hsa-miR-1288-3p, hsa-miR-545-3p, hsa-miR-3126-5p, hsa-miR-129-5p, hsa-miR-433-3p, hsa-miR-95-3p, hsa-miR-6818-3p,
hsa-miR-5692b, hsa-miR-1343-5p, hsa-miR-6893-5p, hsa-miR-3662, hsa-miR-4426, hsa-miR-5681b, hsa-miR-6739-5p, hsa-miR-30a-5p, hsa-miR-891b, hsa-miR-3688-3p, hsa-miR-33a-5p, hsa-miR-5006-3p, hsa-miR-888-5p, hsa-miR-6845-3p, hsa-miR-876-3p, hsa-miR-106a-5p, hsa-miR-6853-5p, hsa-miR-6086, hsa-miR-4690-3p, hsa-miR-9-3p, hsa-miR-4282, hsa-miR-4307, hsa-miR-6788-5p, hsa-miR-4803, hsa-miR-323a-3p,
hsa-miR-5000-5p, hsa-miR-23a-3p, hsa-miR-3679-3p, hsa-miR-6735-3p, hsa-miR-6888-5p, hsa-miR-6749-3p, hsa-miR-4505, hsa-miR-3065-5p, hsa-miR-6499-3p, hsa-miR-6884-3p, hsa-miR-29b-2-5p, hsa-miR-6810-5p, hsa-miR-34b-3p, hsa-let-7a-5p, hsa-miR-4772-3p, hsa-miR-4659b-3p, hsa-miR-630, hsa-miR-5196-5p, hsa-miR-548ah-5p, hsa-miR-101-3p, hsa-miR-5706, hsa-miR-3973, hsa-miR-3605-5p, hsa-miR-4436b-3p, hsa-miR-4736,
hsa-miR-4668-5p, hsa-miR-6768-5p, hsa-miR-518d-5p, hsa-miR-6848-3p, hsa-miR-320a-3p, hsa-miR-4438, hsa-miR-541-5p, hsa-miR-4474-3p, hsa-miR-181b-3p, hsa-miR-1245b-3p, hsa-miR-1185-2-3p, hsa-miR-6753-5p, hsa-miR-4632-3p, hsa-miR-4782-5p, hsa-miR-146a-5p, hsa-miR-6733-5p, hsa-miR-4797-5p, hsa-miR-6782-3p, hsa-miR-548ah-3p, hsa-miR-454-5p, hsa-miR-373-5p, hsa-miR-4483, hsa-miR-873-5p, hsa-miR-6787-3p, hsa-miR-484,
hsa-miR-504-5p, hsa-miR-7977, hsa-miR-548az-5p, hsa-miR-8078, hsa-miR-18b-5p, hsa-miR-200a-3p, hsa-miR-548as-5p, hsa-miR-181b-2-3p, hsa-miR-5088-3p, hsa-miR-1825, hsa-miR-3614-3p, hsa-miR-149-3p, hsa-miR-4432, hsa-miR-499b-3p, hsa-miR-622, hsa-miR-1180-3p, hsa-miR-219b-3p, hsa-miR-1193, hsa-miR-542-3p, hsa-miR-6786-5p, hsa-miR-3606-3p, hsa-miR-128-3p, hsa-miR-944, hsa-miR-646, hsa-miR-1225-3p,
hsa-miR-639, hsa-miR-499a-5p, hsa-miR-424-5p, hsa-miR-7-5p, hsa-miR-302b-3p, hsa-miR-6831-5p, hsa-miR-8052, hsa-miR-4300, hsa-miR-7114-3p, hsa-miR-6817-3p, hsa-miR-3135b, hsa-miR-4273, hsa-miR-154-3p, hsa-miR-6753-3p, hsa-miR-613, hsa-miR-4672, hsa-miR-8081, hsa-miR-6715a-3p, hsa-miR-298, hsa-miR-6756-5p, hsa-miR-6748-3p, hsa-miR-185-5p, hsa-miR-7155-5p, hsa-miR-579-3p, hsa-miR-6761-5p,
hsa-miR-135a-5p, hsa-miR-767-3p, hsa-miR-603, hsa-miR-4687-5p, hsa-miR-4659a-3p, hsa-miR-548j-5p, hsa-miR-6838-5p, hsa-miR-509-5p, hsa-miR-586, hsa-miR-98-5p, hsa-miR-642b-3p, hsa-miR-6819-5p, hsa-miR-5003-5p, hsa-miR-5195-3p, hsa-miR-6763-5p, hsa-miR-6791-5p, hsa-miR-548t-5p, hsa-miR-4756-5p, hsa-miR-432-3p, hsa-miR-6802-5p, hsa-miR-130b-3p, hsa-miR-4458, hsa-miR-6769a-3p, hsa-miR-192-5p, hsa-miR-16-1-3p,
hsa-miR-548au-3p, hsa-miR-3189-5p, hsa-let-7c-3p, hsa-miR-4258, hsa-miR-3622b-3p, hsa-miR-1252-3p, hsa-miR-1303, hsa-miR-624-5p, hsa-miR-138-1-3p, hsa-miR-504-3p, hsa-miR-6501-3p, hsa-miR-5696, hsa-miR-512-3p, hsa-miR-125a-5p, hsa-miR-4718, hsa-miR-4778-3p, hsa-miR-324-5p, hsa-miR-186-5p, hsa-miR-4632-5p, hsa-miR-5197-3p, hsa-miR-505-5p, hsa-miR-520a-5p, hsa-miR-29a-3p, hsa-miR-6789-3p, hsa-miR-4639-3p,
hsa-miR-6165, hsa-miR-3183, hsa-miR-4276, hsa-miR-449a, hsa-miR-539-5p, hsa-miR-519b-5p, hsa-miR-573, hsa-miR-6816-5p, hsa-miR-26b-5p, hsa-miR-3158-5p, hsa-miR-22-3p, hsa-miR-6073, hsa-miR-556-5p, hsa-miR-761, hsa-miR-6882-5p, hsa-miR-3127-3p, hsa-miR-4490, hsa-miR-5584-5p, hsa-miR-4748, hsa-miR-892b, hsa-miR-4675, hsa-miR-4298, hsa-miR-342-5p, hsa-miR-4797-3p, hsa-miR-615-5p,
hsa-miR-513c-3p, hsa-miR-7974, hsa-miR-371b-5p, hsa-miR-200b-3p, hsa-miR-199a-3p, hsa-miR-3919, hsa-miR-605-5p, hsa-miR-375-3p, hsa-miR-3689c, hsa-miR-3159, hsa-miR-516a-5p, hsa-miR-4664-5p, hsa-miR-32-5p, hsa-miR-4703-3p, hsa-miR-30e-5p, hsa-miR-215-5p, hsa-miR-30d-3p, hsa-miR-16-2-3p, hsa-miR-3150b-3p, hsa-miR-7108-5p, hsa-miR-548ae-5p, hsa-miR-4648, hsa-miR-6885-3p, hsa-miR-181b-5p, hsa-miR-205-3p,
hsa-miR-3163, hsa-miR-4267, hsa-miR-877-5p, hsa-miR-1912-3p, hsa-miR-3184-5p, hsa-miR-27a-3p, hsa-miR-99a-5p, hsa-miR-637, hsa-miR-6875-5p, hsa-miR-455-3p, hsa-miR-7160-5p, hsa-miR-30c-1-3p, hsa-miR-4678, hsa-miR-4685-3p, hsa-miR-4769-5p, hsa-miR-369-3p, hsa-miR-6764-3p, hsa-miR-4279, hsa-miR-548ap-5p, hsa-miR-4643, hsa-miR-4722-3p, hsa-miR-6765-5p, hsa-miR-216b-3p, hsa-miR-370-5p, hsa-miR-197-5p,
hsa-miR-1264, hsa-miR-4731-5p, hsa-miR-8087, hsa-miR-6752-5p, hsa-miR-122-5p, hsa-miR-519d-3p, hsa-miR-7161-5p, hsa-miR-608, hsa-miR-4724-5p, hsa-let-7f-5p, hsa-miR-5585-3p, hsa-miR-6500-5p, hsa-miR-1908-5p, hsa-miR-150-3p, hsa-miR-520d-3p, hsa-miR-4759, hsa-miR-1226-3p, hsa-miR-4290, hsa-miR-138-5p, hsa-miR-365a-3p, hsa-miR-3659, hsa-miR-3529-3p, hsa-miR-4762-5p, hsa-miR-596, hsa-miR-2682-5p,
hsa-miR-10b-5p, hsa-miR-544b, hsa-miR-6873-3p, hsa-miR-548w, hsa-miR-365a-5p, hsa-miR-452-5p, hsa-miR-30d-5p, hsa-miR-6507-3p, hsa-miR-7113-3p, hsa-miR-3619-5p, hsa-miR-4253, hsa-miR-142-5p, hsa-miR-519c-3p, hsa-miR-34c-5p, hsa-miR-6735-5p, hsa-miR-616-5p, hsa-miR-6805-5p, hsa-miR-3926, hsa-miR-548ay-5p, hsa-miR-548x-3p, hsa-miR-302a-5p, hsa-miR-5586-3p, hsa-miR-15a-5p, hsa-miR-204-3p, hsa-miR-301a-3p,
hsa-let-7e-5p, hsa-miR-615-3p, hsa-miR-2113, hsa-miR-339-5p, hsa-miR-1249-5p, hsa-miR-548au-5p, hsa-miR-199a-5p, hsa-miR-548c-5p, hsa-miR-6741-3p, hsa-miR-8062, hsa-miR-6884-5p, hsa-miR-1302, hsa-miR-5572, hsa-miR-7109-3p, hsa-miR-548ad-5p, hsa-miR-183-5p, hsa-miR-1229-3p, hsa-miR-1228-3p, hsa-miR-548av-5p, hsa-miR-4455, hsa-miR-6776-5p, hsa-miR-193a-3p, hsa-miR-6730-5p, hsa-miR-6893-3p, hsa-miR-28-3p,
hsa-miR-937-5p, hsa-miR-6757-3p, hsa-miR-145-5p, hsa-miR-655-5p, hsa-miR-5698, hsa-miR-4790-3p, hsa-miR-523-5p, hsa-miR-3922-5p, hsa-miR-4700-3p, hsa-miR-497-5p, hsa-miR-3646, hsa-miR-4418, hsa-miR-330-3p, hsa-miR-548u, hsa-miR-5197-5p, hsa-miR-6734-5p, hsa-miR-3606-5p, hsa-miR-6895-3p, hsa-miR-6720-5p, hsa-miR-378g, hsa-miR-6832-5p, hsa-miR-143-3p, hsa-miR-559, hsa-miR-548ak, hsa-miR-498-5p,
hsa-miR-548an, hsa-miR-126-5p, hsa-miR-548b-3p, hsa-miR-4667-3p, hsa-miR-3672, hsa-miR-4665-5p, hsa-miR-548l, hsa-miR-1910-3p, hsa-miR-6856-5p, hsa-miR-548a-5p, hsa-miR-5590-3p, hsa-miR-3192-5p, hsa-miR-769-5p, hsa-miR-4686, hsa-miR-122b-3p, hsa-miR-6731-5p, hsa-miR-34a-5p, hsa-miR-6745, hsa-miR-651-5p, hsa-let-7g-5p, hsa-miR-4647, hsa-miR-506-5p, hsa-miR-5787, hsa-miR-488-3p, hsa-miR-4500,
hsa-miR-30b-3p, hsa-miR-4756-3p, hsa-miR-1200, hsa-miR-6759-5p, hsa-miR-6133, hsa-miR-217-5p, hsa-miR-4654, hsa-miR-532-3p, hsa-miR-214-3p, hsa-miR-676-5p, hsa-miR-4741, hsa-miR-1268b, hsa-miR-744-5p, hsa-miR-4777-3p, hsa-miR-6862-5p, hsa-miR-660-3p, hsa-miR-548ar-5p, hsa-miR-200a-5p, hsa-miR-3153, hsa-miR-181d-5p, hsa-miR-6851-5p, hsa-miR-454-3p, hsa-miR-6891-5p, hsa-miR-520g-5p, hsa-miR-5701,
hsa-miR-519a-5p, hsa-miR-1244, hsa-miR-4420, hsa-miR-4297, hsa-miR-6077, hsa-miR-6857-5p, hsa-miR-539-3p, hsa-miR-374b-5p, hsa-miR-4425, hsa-miR-922, hsa-miR-4436a, hsa-miR-345-5p, hsa-miR-6869-5p, hsa-miR-642b-5p, hsa-miR-491-5p, hsa-miR-6808-3p, hsa-miR-377-5p, hsa-miR-513a-5p, hsa-miR-4514, hsa-miR-6815-5p, hsa-miR-4281, hsa-miR-3938, hsa-miR-5000-3p, hsa-miR-26a-5p, hsa-miR-6894-5p,
hsa-miR-6818-5p, hsa-miR-378j, hsa-miR-6779-3p, hsa-miR-4760-3p, hsa-miR-5002-3p, hsa-miR-4638-5p, hsa-miR-4681, hsa-miR-593-3p, hsa-miR-6854-5p, hsa-miR-548c-3p, hsa-miR-2861, hsa-miR-28-5p, hsa-miR-4753-5p, hsa-miR-6864-5p, hsa-miR-3910, hsa-miR-493-5p, hsa-miR-4524b-5p, hsa-miR-17-5p, hsa-miR-6883-3p, hsa-miR-4260, hsa-miR-6780a-5p, hsa-miR-3123, hsa-miR-4537, hsa-miR-4662b, hsa-miR-6130,
hsa-miR-6835-5p, hsa-miR-625-5p, hsa-miR-4684-5p, hsa-miR-8080, hsa-miR-6751-5p, hsa-miR-181c-3p, hsa-miR-19b-1-5p, hsa-miR-6866-5p, hsa-miR-3185, hsa-miR-4708-5p, hsa-miR-4491, hsa-miR-4330, hsa-miR-423-5p, hsa-miR-216b-5p, hsa-miR-8068, hsa-miR-4739, hsa-miR-302d-3p, hsa-miR-665, hsa-miR-6808-5p, hsa-miR-331-5p, hsa-miR-1243, hsa-miR-146b-3p, hsa-miR-196b-5p, hsa-miR-449c-5p, hsa-miR-1914-3p,
hsa-miR-148b-3p, hsa-miR-4755-5p, hsa-miR-4691-5p, hsa-miR-6859-5p, hsa-miR-6803-5p, hsa-miR-4287, hsa-miR-6874-5p, hsa-miR-3622a-3p, hsa-miR-1273h-5p, hsa-miR-6828-3p, hsa-miR-3200-5p, hsa-miR-3196

microRNA set: Thyroid cancer
